GO0070328 triglyceride homeostasis
Rattus norvegicus, miEAA, miRWalk GO mature

microRNAs (3):
rno-miR-125a-3p, rno-miR-125a-5p, rno-miR-455-5p
